U1 snRNP
Drosophila melanogaster, Gene Ontology annotations

A ribonucleoprotein complex that contains small nuclear RNA U1, a heptameric ring of Sm proteins, as well as several proteins that are unique to the U1 snRNP, most of which remain associated with the U1 snRNA both while the U1 snRNP is free or assembled into a series of spliceosomal complexes.

Identifier: GO:0005685
Synonyms: snRNP U1
Parent terms: is a spliceosomal snRNP complex
Aspect: cellular component
Evidence codes: IBA biological aspect of ancestor; IEA electronic annotation; ISS sequence or structural similarity

Genes annotated directly (13):
- Prp39 (pre-mRNA processing factor 39): part of, IBA; ISS PMID:10908584
- Prp40 (pre-mRNA processing factor 40): part of, IBA; ISS PMID:10908584
- snRNP-U1-C (small ribonucleoprotein particle U1 subunit C): part of, IEA; IBA; ISS PMID:10908584
- snRNA:U1:95Ca (small nuclear RNA U1 at 95C a): part of, IEA; ISS PMID:10908584
- snRNP-U1-70K (small ribonucleoprotein particle U1 subunit 70K): part of, ISS; IBA; ISS PMID:10908584
- snRNA:U1:95Cc (small nuclear RNA U1 at 95C c): part of, IEA; ISS PMID:10908584
- snRNA:U1:95Cb (small nuclear RNA U1 at 95C b): part of, IEA; ISS PMID:10908584
- snf (sans fille): part of, IBA; ISS PMID:10908584
- CG3198 (uncharacterized protein): part of, IEA; IBA; ISS PMID:10908584
- CG7564 (uncharacterized protein): part of, IEA; IBA; ISS PMID:10908584
- snRNA:U1:21D (small nuclear RNA U1 at 21D): part of, IEA; ISS PMID:10908584
- snRNA:U1:82Eb (small nuclear RNA U1 at 82Eb): part of, IEA; ISS PMID:10908584
- Rox8 (Rox8): part of, ISS PMID:10908584

Genes annotated directly: part of, IBA (7):
- SmB (Small ribonucleoprotein particle protein SmB)
- SmD1 (Small ribonucleoprotein particle protein SmD1)
- SmD2 (Small ribonucleoprotein particle protein SmD2)
- SmD3 (Small ribonucleoprotein particle protein SmD3)
- SmE (Small ribonucleoprotein particle protein SmE)
- SmF (Small ribonucleoprotein particle protein SmF)
- SNRPG (Small nuclear ribonucleoprotein G)
